Organism: Rattus norvegicus
Source: Gene Ontology annotations
Aspect: molecular function
Evidence codes: IBA biological aspect of ancestor; IEA electronic annotation; ISO sequence orthology

Genes annotated directly (1):
- Smpd1: enables, IBA; IEA; ISO

GO term: acid sphingomyelin phosphodiesterase activity
Catalysis of the reaction: H2O + sphingomyelin = ceramide + choline phosphate + H+ in an acidic environment.
Identifier: GO:0061750
Synonyms: acid sphingomyelinase
Parent terms: is a sphingomyelin phosphodiesterase activity
